Organism: Homo sapiens
Source: miEAA, miRBase Seed family mature

microRNAs (1):
hsa-miR-5681b

microRNA set: GGUAUUG
